# septooptic dysplasia

Organism: Rattus norvegicus
Source: Alliance of Genome Resources disease annotations
Evidence codes: IEA electronic annotation

A syndrome characterized by the classical triad of optic nerve hypoplasia, pituitary gland hypoplasia and midline brain defects that has material basis in heterozygous, homozygous, or compound heterozygous mutation in the homeobox gene HESX1 on chromosome 3p14.

Associated genes (1):
- Hesx1 (HESX homeobox 1): implicated via orthology, IEA based on HESX1 (Hsa), Hesx1 (Mmu)

Further genes annotated to more specific terms (2):
Nfix, Pax6

Identifier: DOID:0060857
Synonyms: De Morsier syndrome; septo-optic dysplasia; septooptic dysplasias; septo-optic dysplasia sequence; septo optic dysplasia with growth hormone deficiency; SOD
Parent terms: is a autosomal genetic disease; is a syndrome; is a Nervous System Malformations
Child terms with annotated genes: Marshall-Smith syndrome (1); bilateral optic nerve hypoplasia (1)
